# Neurexophilin domain containing (NXP)

Organism: Homo sapiens
Source: HGNC gene groups

Neurexophilins (NXPH) (4):
NXPH1, NXPH2, NXPH3, NXPH4

Neurexophilin and PC-esterase domain containing (NXPE) (4):
NXPE2, NXPE4, NXPE3, NXPE1

Identifier: HGNC group 2317
Child terms with annotated genes: Neurexophilins (NXPH) (4); Neurexophilin and PC-esterase domain containing (NXPE) (4)
